GO term: negative regulation of peroxisome proliferator activated receptor signaling pathway
Species: Bos taurus
Database: Gene Ontology annotations
Description: Any process that stops, prevents, or reduces the frequency, rate or extent of the peroxisome proliferator activated receptor signaling pathway.
Identifier: GO:0035359
Synonyms: negative regulation of peroxisome proliferator activated receptor signalling pathway; negative regulation of peroxisome proliferator-activated receptor signaling pathway; negative regulation of PPAR signaling pathway
Parent terms: is a regulation of peroxisome proliferator activated receptor signaling pathway; is a negative regulation of intracellular signal transduction
Regulates: negatively regulates peroxisome proliferator activated receptor signaling pathway
Aspect: biological process
Evidence codes: IEA electronic annotation; ISS sequence or structural similarity

Genes annotated directly (3):
- PAQR3 (progestin and adipoQ receptor family member 3): involved in, IEA
- TWIST1 (twist family bHLH transcription factor 1): involved in, IEA
- PLIN5 (perilipin 5): involved in, ISS; IEA
